# autosomal recessive nonsyndromic deafness 37

Organism: Caenorhabditis elegans
Source: Alliance of Genome Resources disease annotations
Evidence codes: IEA electronic annotation

An autosomal recessive nonsyndromic deafness that is characterized by prelingual onset and has material basis in mutation in the MYO6 gene on chromosome 6q14.

Associated genes (2):
- hum-8 (Myosin motor domain-containing protein): implicated via orthology, IEA based on MYO6 (Hsa), Myo6 (Mmu)
- spe-15 (Myosin VI cargo binding domain-containing protein;Myosin motor domain-containing protein): implicated via orthology, IEA based on MYO6 (Hsa), Myo6 (Mmu)

Identifier: DOID:0110495
Synonyms: autosomal recessive deafness 37; AUTOSOMAL RECESSIVE NONSYNDROMIC HEARING LOSS 37; DFNB37
Parent terms: is a autosomal recessive nonsyndromic deafness
